Organism: Mus musculus
Source: Alliance of Genome Resources disease annotations
Further genes annotated only to more specific terms: 546
Evidence codes: IEA electronic annotation

Associated genes (63):
- Apaf1 (apoptotic peptidase activating factor 1): implicated via orthology, IEA based on Apaf1 (Rno)
- Apoe (apolipoprotein E): implicated via orthology, IEA based on APOE (Hsa)
- Aqp4 (aquaporin 4): marker via orthology, IEA based on Aqp4 (Rno)
- Bad (BCL2-associated agonist of cell death): implicated via orthology, IEA based on Bad (Rno)
- Bax (BCL2-associated X protein): marker via orthology, IEA based on Bax (Rno)
- Bcl2 (B cell leukemia/lymphoma 2): implicated via orthology, IEA based on Bcl2 (Rno)
- Bcl2l1 (BCL2-like 1): marker via orthology, IEA based on Bcl2l1 (Rno)
- Bdnf (brain derived neurotrophic factor): implicated via orthology, IEA based on BDNF (Hsa)
- Casp3 (caspase 3): marker via orthology, IEA based on Casp3 (Rno)
- Casp7 (caspase 7): marker via orthology, IEA based on Casp7 (Rno)
- Cat (catalase): marker via orthology, IEA based on Cat (Rno)
- Ccl2 (C-C motif chemokine ligand 2): implicated via orthology, IEA based on Ccl2 (Rno)
- Cept1 (choline/ethanolaminephosphotransferase 1): implicated via orthology, IEA based on bbc (Dme)
- Chpt1 (choline phosphotransferase 1): implicated via orthology, IEA based on bbc (Dme)
- Clu (clusterin): marker via orthology, IEA based on Clu (Rno)
- Cntf (ciliary neurotrophic factor): implicated via orthology, IEA based on Cntf (Rno)
- Crb1 (crumbs family member 1, photoreceptor morphogenesis associated): implicated via orthology, IEA based on crb (Dme)
- Crb2 (crumbs family member 2): implicated via orthology, IEA based on crb (Dme)
- Dusp1 (dual specificity phosphatase 1): implicated via orthology, IEA based on Dusp1 (Rno)
- Epha2 (Eph receptor A2): implicated via orthology, IEA based on Epha2 (Rno)
- Fgf2 (fibroblast growth factor 2): marker via orthology, IEA based on Fgf2 (Rno) | implicated via orthology, IEA based on FGF2 (Hsa)
- Fxn (frataxin): implicated via orthology, IEA based on FXN (Hsa)
- Gfap (glial fibrillary acidic protein): marker via orthology, IEA based on Gfap (Rno)
- Glul (glutamate-ammonia ligase): marker via orthology, IEA based on Glul (Rno)
- Grk1 (G protein-coupled receptor kinase 1): marker via orthology, IEA based on Grk1 (Rno)
- Hgf (hepatocyte growth factor): marker via orthology, IEA based on Hgf (Rno) | implicated via orthology, IEA based on HGF (Hsa)
- Hmgb1 (high mobility group box 1): implicated via orthology, IEA based on Hmgb1 (Rno)
- Hmox1 (heme oxygenase 1): marker via orthology, IEA based on Hmox1 (Rno)
- Hspb1 (heat shock protein family B (small) member 1): implicated via orthology, IEA based on Hspb1 (Rno)
- Icam1 (intercellular adhesion molecule 1): implicated via orthology, IEA based on Icam1 (Rno)
- Il10 (interleukin 10): marker via orthology, IEA based on IL10 (Hsa)
- Il18 (interleukin 18): marker via orthology, IEA based on IL18 (Hsa)
- Il1a (interleukin 1 alpha): marker via orthology, IEA based on Il1a (Rno)
- Il1b (interleukin 1 beta): marker via orthology, IEA based on Il1b (Rno)
- Il6 (interleukin 6): marker via orthology, IEA based on Il6 (Rno)
- Kcnj10 (potassium inwardly-rectifying channel, subfamily J, member 10): marker via orthology, IEA based on Kcnj10 (Rno)
- Lpar1 (lysophosphatidic acid receptor 1): marker via orthology, IEA based on Lpar1 (Rno)
- Lrp1 (low density lipoprotein receptor-related protein 1): marker via orthology, IEA based on Lrp1 (Rno)
- Map2k3 (mitogen-activated protein kinase kinase 3): implicated via orthology, IEA based on Map2k3 (Rno)
- Map2k4 (mitogen-activated protein kinase kinase 4): marker via orthology, IEA based on Map2k4 (Rno)
- Nos3 (nitric oxide synthase 3, endothelial cell): implicated via orthology, IEA based on Nos3 (Rno)
- Opa1 (OPA1, mitochondrial dynamin like GTPase): marker via orthology, IEA based on Opa1 (Rno)
- Opn4 (opsin 4 (melanopsin)): implicated via orthology, IEA based on ninaE (Dme)
- Pisd (phosphatidylserine decarboxylase): implicated via orthology, IEA based on Pisd (Dme)
- Plcb4 (phospholipase C, beta 4): implicated via orthology, IEA based on norpA (Dme)
- Ppt1 (palmitoyl-protein thioesterase 1): implicated via orthology, IEA based on Ppt1 (Dme)
- Prph2 (peripherin 2): marker via orthology, IEA based on Prph2 (Rno)
- Ptger1 (prostaglandin E receptor 1 (subtype EP1)): marker via orthology, IEA based on Ptger1 (Rno)
- Ptger2 (prostaglandin E receptor 2 (subtype EP2)): implicated via orthology, IEA based on Ptger2 (Rno)
- Ptger3 (prostaglandin E receptor 3 (subtype EP3)): marker via orthology, IEA based on Ptger3 (Rno)
- Ptger4 (prostaglandin E receptor 4 (subtype EP4)): marker via orthology, IEA based on Ptger4 (Rno)
- Ren1 (renin 1 structural): implicated via orthology, IEA based on Ren (Rno)
- Ren2 (renin 2 tandem duplication of Ren1): implicated via orthology, IEA based on Ren (Rno)
- Rnf2 (ring finger protein 2): marker via orthology, IEA based on Rnf2 (Rno)
- Serpine1 (serine (or cysteine) peptidase inhibitor, clade E, member 1): marker via orthology, IEA based on SERPINE1 (Hsa)
- Serpinf1 (serine (or cysteine) peptidase inhibitor, clade F, member 1): implicated via orthology, IEA based on SERPINF1 (Hsa)
- Sod2 (superoxide dismutase 2, mitochondrial): marker via orthology, IEA based on Sod2 (Rno) | implicated via orthology, IEA based on SOD2 (Hsa)
- Stat3 (signal transducer and activator of transcription 3): implicated via orthology, IEA based on Stat3 (Rno)
- Thy1 (thymus cell antigen 1, theta): marker via orthology, IEA based on Thy1 (Rno)
- Tnf (tumor necrosis factor): implicated via orthology, IEA based on Tnf (Rno)
- Uchl1 (ubiquitin carboxy-terminal hydrolase L1): marker via orthology, IEA based on Uchl1 (Rno)
- Vegfa (vascular endothelial growth factor A): implicated via orthology, IEA based on Vegfa (Rno)
- Xdh (xanthine dehydrogenase): implicated via orthology, IEA based on Xdh (Rno)

Disease: retinal disease
An eye disease that is located in the retina.
Identifier: DOID:5679
Synonyms: retinal diseases; RETINAL DISORDER; RETINAL DISORDERS
Parent terms: is a eye disease
Child terms with annotated genes: bradyopsia (2); Aland Island eye disease (1); bestrophinopathy (1); Bietti crystalline corneoretinal dystrophy (1); cone dystrophy (4); foveal hypoplasia 1 (1); foveal hypoplasia 2 (1); retinal dystrophy with leukodystrophy (1); retinal arterial tortuosity (1); retinal vasculopathy with cerebral leukodystrophy (1); distal arthrogryposis type 5 (2); familial benign fleck retina (1); fundus albipunctatus (5); hypertensive retinopathy (1); retinopathy of prematurity (49); Leber congenital amaurosis (40); retinal vascular disease (206); retinitis (26); retinal detachment (21); retinal edema (14); retinal degeneration (351); night blindness (18); Retinal Hemorrhage (1); Microcephaly and Chorioretinopathy (3); Retinal Neoplasms (9); Retinal Dysplasia (1); neovascular inflammatory vitreoretinopathy (16)
